RIG-I signaling pathway
Rattus norvegicus, Gene Ontology annotations

The series of molecular signals initiated by the binding ssRNA or dsRNA from another organism to the cytoplasmic pattern recognition receptor (PRR) RIG-1 (also known as DDX58). RIG-I detects RNA synthesized during viral replication or shed by non-viral pathogens, and triggers a signaling pathway to protect the host against infection, for example by inducing the expression of cytokines.

Identifier: GO:0039529
Synonyms: DDX58 signaling pathway; retinoic acid inducible gene I signaling pathway; RIG-I signalling pathway; RIG-I-like receptor (RLR) signaling pathway; RIG-like helicase signaling pathway; RIG-like receptor signaling pathway
Parent terms: is a cytoplasmic pattern recognition receptor signaling pathway
Aspect: biological process
Evidence codes: IEA electronic annotation; ISO sequence orthology; ISS sequence or structural similarity

Genes annotated directly (4):
- Rnf135 (ring finger protein 135): involved in, ISS; IEA; ISO
- Lsm14a (LSM14A mRNA processing body assembly factor): acts upstream of or within, ISO
- Mavs (mitochondrial antiviral signaling protein): acts upstream of or within, ISO
- Rig1 (RNA sensor RIG-1): involved in, IEA; ISO

Genes annotated directly: involved in, ISO (5):
Clpb, Oas3, Phb1, Phb2, Rhot1

Shown not to apply (1):
- Trim25 (tripartite motif-containing 25): involved in, ISO
